Organism: Homo sapiens
Source: Gene Ontology annotations
Aspect: molecular function
Evidence codes: EXP inferred from experiment; IDA direct assay; IEA electronic annotation

Genes annotated directly (4):
- DIS3L: enables, EXP PMID:20531386; EXP PMID:20531389; IDA PMID:37602378; IEA
- ERI1: enables, EXP PMID:14536070; EXP PMID:16912046; EXP PMID:17135487; IEA
- HELZ2 (helicase with zinc finger 2): enables, IDA PMID:37602378; IEA
- ISG20 (interferon stimulated exonuclease gene 20): enables, IEA

GO term: exoribonuclease II activity
Catalysis of the reaction: RNA + H2O = 5'-phosphomononucleotides. Cleaves RNA in the 3' to 5' direction.
Identifier: GO:0008859
Synonyms: RNase II activity
Parent terms: is a 3'-5'-RNA exonuclease activity
